Curated Gene Ontology annotations of one organism
Evidence codes: ISS sequence or structural similarity

removal of superoxide radicals (biological process, GO:0019430)
- MB (Myoglobin): involved in, ISS

cytoplasm (cellular component, GO:0005737)
- SRY (Sex-determining region Y protein): located in, ISS

mitochondrial inner membrane (cellular component, GO:0005743)
- MT-CYB (Cytochrome b): located in, ISS

nuclear speck (cellular component, GO:0016607)
- SRY: located in, ISS

nucleus (cellular component, GO:0005634)
- SRY: located in, ISS

sarcoplasm (cellular component, GO:0016528)
- MB: located in, ISS

nitrite reductase activity (molecular function, GO:0098809)
- MB: enables, ISS

oxygen carrier activity (molecular function, GO:0005344)
- MB: enables, ISS

peroxidase activity (molecular function, GO:0004601)
- MB: enables, ISS

Organism: Lutra lutra
